# glucoside transport

Organism: Rattus norvegicus
Source: Gene Ontology annotations
Aspect: biological process
Evidence codes: IEA electronic annotation

The directed movement of glucosides into, out of or within a cell, or between cells, by means of some agent such as a transporter or pore. Glucosides are glycosides in which the sugar group is a glucose residue.

Genes annotated directly (1):
- Slc50a1 (solute carrier family 50 member 1): involved in, IEA

Further genes annotated to more specific terms (2):
Slc5a2, Slc5a1

Identifier: GO:0042946
Parent terms: is a glycoside transport
Child terms with annotated genes: alpha-glucoside transport (2)
